microRNA family: miR-31-5p
Species: Mus musculus
Database: TargetScan Mouse
Method: predicted from conserved seed matches in 3' UTRs; 8mer sites are usually the strongest, then 7mer-m8 and 7mer-A1

Predicted targets whose best site is 7mer-1a (80):
Rsc1a1, Tmem168, Klf3, Jarid2, Nsun4, Pcdh8, Gprin3, Prkce, Phactr2, Bicd1, Ccnj, Ubn2, Raph1, Arhgef26, Dennd6a, Trub1, Dmd, Rdx, Traf4, Mrpl48, Rbms1, Vps26b, Cul5, Lpp, Zbtb34,
Ttbk1, Cyb5b, Parpbp, Gm15737, Kif2a, Ddi2, Rnf144b, Grik3, Fign, Fem1c, Trank1, Ypel2, Insyn2a, Plcd4, Rcor1, Bcl6, Homer1, Zfhx4, Adam10, Prlr, Sema6d, Ppm1f, Pigv, Ptpn14, Slc39a9,
Ablim1, Zbtb20, Vamp4, Tardbp, Arrdc3, Thtpa, Pdzd4, Eny2, Prepl, Astn2, Rnf150, Dcaf6, Rbbp4, Bend4, Fxr1, Acvr1, Ppp2r5c, Plxdc2, Tbc1d22a, Rap1b, Isl1, Nectin3, Flot1, Slc25a35, Krt84,
Zfp704, Rims3, Tomm6, Elavl2, Egln1

Predicted targets whose best site is 7mer-m8 (137):
- AI593442 (expressed sequence AI593442)
- Ammecr1 (AMMECR nuclear protein 1)
- Ankfn1 (ankyrin-repeat and fibronectin type III domain containing 1)
- Apbb2 (amyloid beta precursor protein binding family B member 2)
- Arfgap2 (ARF GTPase activating protein 2)
- Arhgap32 (Rho GTPase activating protein 32)
- Atl2 (atlastin GTPase 2)
- Axin1 (axin 1)
- Bahd1 (bromo adjacent homology domain containing 1)
- BC106179 (cDNA sequence BC106179)
- Bicra (BRD4 interacting chromatin remodeling complex associated protein)
- Cacnb2 (calcium channel, voltage-dependent, beta 2 subunit)
- Calcr (calcitonin receptor)
- Camk2d (calcium/calmodulin-dependent protein kinase II, delta)
- Capn5 (calpain 5)
- Ccdc116 (coiled-coil domain containing 116)
- Cdip1 (cell death inducing Trp53 target 1)
- Cep85 (centrosomal protein 85)
- Cgn (cingulin)
- Chtf8 (CTF8, chromosome transmission fidelity factor 8)
- Clcn3 (chloride channel, voltage-sensitive 3)
- Clock (clock circadian regulator)
- Cnp (2',3'-cyclic nucleotide 3' phosphodiesterase)
- Cops2 (COP9 signalosome subunit 2)
- Coro7 (coronin 7)
- Cplx2 (complexin 2)
- Cpsf2 (cleavage and polyadenylation specific factor 2)
- Cracd (capping protein inhibiting regulator of actin)
- Csmd1 (CUB and Sushi multiple domains 1)
- Csnk1d (casein kinase 1, delta)
- Csrnp3 (cysteine-serine-rich nuclear protein 3)
- Ctnnd2 (catenin delta 2)
- Dele1 (DAP3 binding cell death enhancer 1)
- Dhcr24 (24-dehydrocholesterol reductase)
- Dicer1 (dicer 1, ribonuclease type III)
- Dlgap2 (DLG associated protein 2)
- Dock1 (dedicator of cytokinesis 1)
- Dpysl5 (dihydropyrimidinase-like 5)
- Ebf3 (early B cell factor 3)
- Egln3 (egl-9 family hypoxia-inducible factor 3)
- Ehd1 (EH-domain containing 1)
- Eml5 (echinoderm microtubule associated protein like 5)
- Ephb3 (Eph receptor B3)
- Fam120c (family with sequence similarity 120, member C)
- Fgf16 (fibroblast growth factor 16)
- Fgf6 (fibroblast growth factor 6)
- Fmod (fibromodulin)
- Foxp3 (forkhead box P3)
- G3bp2 (G3BP stress granule assembly factor 2)
- Gad2 (glutamic acid decarboxylase 2)
- Gatad2b (GATA zinc finger domain containing 2B)
- Glra2 (glycine receptor, alpha 2 subunit)
- Gpr137 (G protein-coupled receptor 137)
- Grb10 (growth factor receptor bound protein 10)
- Ifi30 (interferon gamma inducible protein 30)
- Iqsec2 (IQ motif and Sec7 domain 2)
- Kcnn3 (potassium intermediate/small conductance calcium-activated channel, subfamily N, member 3)
- Lbh (limb-bud and heart)
- Lman2 (lectin, mannose-binding 2)
- Lsamp (limbic system-associated membrane protein)
- Lyzl6 (lysozyme-like 6)
- Mafg (Maf bZIP transcription factor G)
- Mapre1 (microtubule-associated protein, RP/EB family, member 1)
- Mboat2 (membrane bound O-acyltransferase domain containing 2)
- Minar1 (membrane integral NOTCH2 associated receptor 1)
- Mlec (malectin)
- Mlxip (MLX interacting protein)
- Muc19 (mucin 19)
- Naa15 (N(alpha)-acetyltransferase 15, NatA auxiliary subunit)
- Ncoa2 (nuclear receptor coactivator 2)
- Nup153 (nucleoporin 153)
- Nxph1 (neurexophilin 1)
- Oxsr1 (oxidative-stress responsive 1)
- Paqr8 (progestin and adipoQ receptor family member VIII)
- Pde11a (phosphodiesterase 11A)
- Plxna2 (plexin A2)
- Plxna4 (plexin A4)
- Pou2f3 (POU domain, class 2, transcription factor 3)
- Pphln1-ps1 (periphilin 1, pseudogene 1)
- Ppp2r2a (protein phosphatase 2, regulatory subunit B, alpha)
- Ppp3ca (protein phosphatase 3, catalytic subunit, alpha isoform)
- Ppp6c (protein phosphatase 6, catalytic subunit)
- Ppp6r3 (protein phosphatase 6, regulatory subunit 3)
- Prpf40a (pre-mRNA processing factor 40A)
- Rab14 (RAB14, member RAS oncogene family)
- Rab6b (RAB6B, member RAS oncogene family)
- Ralgps1 (Ral GEF with PH domain and SH3 binding motif 1)
- Rapgef5 (Rap guanine nucleotide exchange factor (GEF) 5)
- Retreg1 (reticulophagy regulator 1)
- Rgs4 (regulator of G-protein signaling 4)
- Rhbdl3 (rhomboid like 3)
- Ripor1 (RHO family interacting cell polarization regulator 1)
- Rsf1 (remodeling and spacing factor 1)
- Scn4b (sodium channel, type IV, beta)
- Selenot (selenoprotein T)
- Sephs1 (selenophosphate synthetase 1)
- Septin3 (septin 3)
- Serf2 (small EDRK-rich factor 2)
- Sfxn1 (sideroflexin 1)
- Sgms1 (sphingomyelin synthase 1)
- Slbp (stem-loop binding protein)
- Slc24a3 (solute carrier family 24 (sodium/potassium/calcium exchanger), member 3)
- Slc39a14 (solute carrier family 39 (zinc transporter), member 14)
- Slirp (SRA stem-loop interacting RNA binding protein)
- Snx22 (sorting nexin 22)
- Snx4 (sorting nexin 4)
- Spc25 (SPC25, NDC80 kinetochore complex component, homolog (S. cerevisiae))
- Spidr (scaffolding protein involved in DNA repair)
- Srcap (Snf2-related CREBBP activator protein)
- Srp54a (signal recognition particle 54A)
- Srp54c (signal recognition particle 54C)
- Ssbp3 (single-stranded DNA binding protein 3)
- Stau2 (staufen double-stranded RNA binding protein 2)
- Strada (STE20-related kinase adaptor alpha)
- Strip2 (striatin interacting protein 2)
- Swt1 (SWT1 RNA endoribonuclease homolog (S. cerevisiae))
- Syde1 (synapse defective 1, Rho GTPase, homolog 1 (C. elegans))
- Syt6 (synaptotagmin VI)
- Tacc1 (transforming, acidic coiled-coil containing protein 1)
- Tacc2 (transforming, acidic coiled-coil containing protein 2)
- Tex261 (testis expressed gene 261)
- Timp3 (tissue inhibitor of metalloproteinase 3)
- Tm9sf3 (transmembrane 9 superfamily member 3)
- Tmod2 (tropomodulin 2)
- Tnik (TRAF2 and NCK interacting kinase)
- Ubald1 (UBA-like domain containing 1)
- Ube2k (ubiquitin-conjugating enzyme E2K)
- Ubn1 (ubinuclein 1)
- Ulk3 (unc-51-like kinase 3)
- Vapb (vesicle-associated membrane protein, associated protein B and C)
- Vat1l (vesicle amine transport protein 1 like)
- Vps39 (VPS39 HOPS complex subunit)
- Ywhae (tyrosine 3-monooxygenase/tryptophan 5-monooxygenase activation protein, epsilon polypeptide)
- Zdhhc20 (zinc finger, DHHC domain containing 20)
- Zfp280c (zinc finger protein 280C)
- Zfp36l1 (zinc finger protein 36, C3H type-like 1)
- Zswim6 (zinc finger SWIM-type containing 6)

Predicted targets whose best site is 8mer (198):
Dipk2b, Shisa6, Wdr5, Tenm4, Slc17a8, Hsph1, Rcor2, Mtif3, Bach2, Tmem145, Lgalsl, Klf13, Atp8a1, Tns1, Pafah1b2, Dusp1, Plce1, Rtl9, Pabir1, Terb2, Ankrd52, Heatr5a, Gigyf1, Pdcd6ip, Agap1,
Kctd21, Rnf114, Glul, Wnt2, Nedd4l, H1f11-ps, Rab19, Zfp574, Actg1, Gpr179, Sim1, Mospd2, Nlgn1, Sh3bgrl2, D430041D05Rik, Rreb1, Itpr2, Slc72a1, Leng8, Itga5, Kremen1, Fzd3, Ago3, Gxylt1, Osbp2,
Stk40, Col5a1, Hif1an, Dpep3, Cd72, Spata2, Fndc5, Sec14l3, Slc45a4, Eif4ebp2, Jazf1, Ucn2, Atp10b, Supt16, Suco, Tmem74, Otud6b, Cntnap4, Rab9b, Lats2, Ss18, Ahsa2, Ccnt1, Ppp1r7, Slc1a2,
Khdrbs3, Tmprss11f, Mapkapk2, Tecpr2, Ahsg, Pcx, Xylt1, Bap1, Slc2a4, Zdhhc18, Fgd6, Adcy6, Chd6, Pou2f1, Lzic, Eif5, Wdr20, Dpysl3, Zscan18, Akap1, Hsf2bp, Numb, Wnk1, Ahcyl1, Ndrg3,
Spmip5, Dlx4, Syde2, Nr5a2, Tspan31, Ak4, Tmed10, Usp49, Naa50, Tmem43, Mbnl3, Ptprf, Nfatc4, Ikzf1, Clcf1, Scg3, Ngf, Stx12, Ylpm1, Cdk1, Rsbn1, Epha5, Slc6a6, Rnf183, Il34,
Lclat1, Chd7, Pik3c2a, Nufip2, Cnih4, Ddx6, Myf5, Tesk2, Clasp2, Kank1, Htt, Daglb, Hoxa3, Slc43a2, Il18r1, Zbtb21, Arid1a, Zc3h12c, Nkain3, Plekha1, Akap17b, Gspt1, Chmp7, Pdia3, Nek9,
Dpy19l3, Wdr77, Cd28, Vti1a, Akap7, Eloc, Garre1, Atxn3, Xpnpep3, Map3k1, Rasa1, Mmp16, Tmed1, Elavl1, Rhobtb1, Map1b, Ovca2, Cldn4, Rab29, Tfrc, Smim13, Sertad2, Kdm2b, Fubp1, Dusp7,
Pdpr, Jmjd8, Taf4, Usp28, Ret, Ppp1r9a, Ric1, Ogfrl1, Glo1, Dhrs9, Glcci1, Kcnv2, Fpgt, Cxcl12, Map4k5, Satb2, Commd1b, Mphosph9, Pex5, Sh3bp1, B3gnt2, E2f2, Pcdha10
